pituitary adenylate cyclase-activating polypeptide receptor activity
Rattus norvegicus, Gene Ontology annotations

A G protein-coupled receptor that interacts with pituitary adenylate cyclase-activating polypeptide.

Identifier: GO:0001634
Synonyms: PACAP receptor; pituitary adenylate cyclase activating polypeptide receptor; pituitary adenylate cyclase activating protein receptor activity; pituitary adenylyl cyclase activating protein receptor activity
Parent terms: is a G protein-coupled receptor activity
Aspect: molecular function
Evidence codes: IEA electronic annotation; ISO sequence orthology; ISS sequence or structural similarity; TAS traceable author statement

Genes annotated directly (3):
- Vipr1 (vasoactive intestinal peptide receptor 1): enables, IEA; ISO
- Vipr2 (vasoactive intestinal peptide receptor 2): enables, ISS; ISO
- Adcyap1r1 (ADCYAP receptor type I): enables, TAS; ISS; IEA; ISO
